Gene set: lipid droplet (GO:0005811)
Species: Caenorhabditis elegans
Database: WormEnrichr library GO Cellular Component AutoRIF Predicted zscore
Set type: genes predicted for the term from their co-expression with genes already linked to it

Genes (200):
osm-11 Y73B6BL.31 PDB1.1 C05D2.8 nhr-110 vha-6 asp-4 asp-5 pck-2 hpd-1 pyc-1 R10H10.3 ZK1290.13 hpo-15 ZK550.6 itr-1 exc-15 clec-160 K02D10.1 acs-17 pgp-3 F56F10.1 pfas-1 K07E3.4 srdh-1
bcat-1 T02C5.1 ipla-7 fat-4 ptr-24 fat-2 ptr-13 gob-1 F55H12.3 Y47G6A.5 T19D12.6 brp-1 catp-7 T21C9.6 F42G2.5 M28.10 nspg-9 cgt-2 F42G2.2 C31H5.6 gcp-2.1 T10B5.7 adah-1 Y54F10AM.8 mdh-1
hacl-1 K12H4.7 D2030.2 klf-1 plc-2 math-3 fshr-1 elo-1 hmit-1.3 cest-26 ppm-2 itx-1 ttr-46 azin-1 hum-8 T28F3.8 nas-11 asp-3 Y32F6A.5 ndg-4 mfsc-1 asm-2 F28C1.3 nkb-3 hacd-1
pgp-11 alh-8 tre-4 T12B3.3 hsp-43 zipt-2.1 C49A9.6 gpd-2 T19D12.2 lron-7 fard-1 asp-6 tps-2 alh-1 sma-10 Y37D8A.2 C08F11.13 ttm-2 clec-65 ctl-2 aagr-2 clec-54 math-26 Y7A5A.1 ampd-1
ipgm-1 eppl-1 ZK1320.3 del-6 clh-1 slc-17.6 fat-6 gtl-1 kcc-2 Y32F6A.4 sulp-7 pxmp-4 pod-2 gpd-3 lys-8 ads-1 cyp-33C7 dhs-20 F25E5.8 H06H21.8 sptl-1 glt-1 Y70G10A.3 asp-2 scav-1
cah-3 nspg-6 bgal-2 K11D9.3 nhr-5 smp-2 ges-1 nspg-7.1 ncr-1 R07E3.1 alh-4 R11F4.1 nrfl-1 acl-7 cpna-1 tre-3 bas-1 pmp-4 tyr-4 nspg-13 pmt-1 Y43C5A.2 B0303.11 kola-2 acs-14
zmp-4 dhs-28 tps-1 T21H3.1 spig-11 acs-22 ceeh-2 aagr-1 acs-5 cpr-6 pgm-2 lec-5 F46H5.7 acer-1 lgmn-1 acds-10 cest-25 tmem-135 ptr-8 swt-1 clec-1 Y51A2D.13 cyp-34A9 R09H10.5 dhs-2
cnnm-2 F37C4.5 dct-6 acl-12 rskn-2 str-176 trak-1 kola-5 unk-1 hpo-34 cyp-25A2 acp-6 clec-84 saeg-1 Y49E10.16 pcp-1 nhr-27 F32D8.12 F35C8.5 F21A3.11 alh-12 pbo-4 gba-1 pmp-2 gta-1
